Organism: Homo sapiens
Source: Harmonizome dataset TargetScan Predicted Nonconserved microRNA Targets
Set type: microRNA
Association: target gene-microRNA associations predicted using nonconserved miRNA seed sequences
Measurement: association by computational motif search

Genes (599):
UBQLNL, WASHC2A, PPP1R14C, TPM3, KLK5, TVP23C, TVP23B, ACP2, FSHR, ZNF577, TRDN, VAPB, TAGLN2, GLYCTK, DISC1, PRAMEF8, CFAP70, VLDLR, CMTM8, SLC66A1LP, LRRTM1, PPIL1, RNF115, RBM19, PRAMEF12,
TES, CFAP144, FNDC1, EPHX2, MTERF4, IRGQ, SGPL1, LMOD1, LINC02877, NOB1, DYRK3, CD3G, C1orf105, ADAMTS18, ATRIP, TYR, HPGDS, MTR, MED4, LOC200726, MTMR8, ASXL1, LILRA6, C19orf18, NHERF2,
TRMT9B, ARPP21, PATE4, CALCR, XPO4, KMT2A, JADE1, ARPC5L, APOL1, CD47, WDR55, APOL2, ABCC5, HDAC3, NDC1, NLRP14, CRYBB2, ATG16L1, C2CD2, SLC38A7, TMC1, GPR83, YBEY, PCARE, CNDP2,
SSBP4, TMOD1, LMAN2L, RBM20, ACTR3B, STK26, ZNF787, CDH16, H2BW2, FAM13A, MTRR, CROCC, TPBGL, ARC, MRPS10, CCDC149, FRAT2, KLF2, BPIFB4, SLC25A48, PPP1R1B, DRC10, VDR, POLR3F, RHOT1,
WFDC1, MYO6, RASAL1, CTXN2, S100A3, SLAMF9, MXRA7, TMEM41B, METTL25B, TIMM8A, SAMD14, SAMD12, MMP1, CCDC86, FCAMR, CEP85, MMAB, KRT31, PANX3, DCAF1, TSFM, RNF150, SAMD4B, TIPE2, PASD1,
CD1C, ELMOD1, MFN2, SLC39A3, MUC1, B4GALT1, TEDC2, ARSI, AFF1, C2CD2L, SLC34A1, PLEKHH1, ZNF343, FRS3, SH2D5, CALCA, PRAF2, CARD14, SMIM24, SMYD5, GATA5, HSPA12B, CISD3, ZFP2, ALDH5A1,
KCNV1, ZNF322P1, ASB6, ADRA2C, ZNF248, ANKFY1, SF3A3, C10orf105, CD8A, FCRLA, PLEKHM1, BEND3, GPRIN1, ADM2, KIF2C, MKNK1, NAV2, CTSS, TRAIP, CERCAM, KRT84, KCNQ1, MAP1B, PSRC1, ARL4D,
AMOT, ERLEC1, COPA, ABAT, RASL12, SND1, TLK2, CEP104, WNT7B, LYRM4, CFAP92, COL4A1, GAB3, PLEKHG3, BHLHE22, RFT1, CNKSR3, NF2, NUDT16, THAP6, TANGO6, A4GALT, SLC15A2, MAPK4, C16orf82,
LRRC8E, CKAP2L, TRIM34, ARMC5, CAVIN4, SOX13, MEGF6, RPAP3, GRWD1, CLN3, NECTIN2, HUNK, TKFC, CDH5, CACNG6, HRH1, SCARA3, FGFR4, FOSL1, MEOX2, TTLL3, COL23A1, DRC4, RABEP1, TNFAIP3,
GCK, DDX11, TMEM192, GSTM4, CD6, NWD2, ERBIN, GFAP, ATP2A3, BORCS8, APMAP, PKD1, PLD6, SMAD6, FUT3, ARHGAP25, AMIGO2, NPTXR, PRPF4, TNR, UBAC1, PVR, IGSF5, GNG3, CDCA5,
ITGA7, NGB, USB1, TM9SF1, LRRC15, NDUFAF4, KRTAP19-3, SLC27A4, JPH2, MAP1LC3A, FBXL18, C12orf43, CDCA8, MED15, FUT6, FUT5, SLC9A3, SYNPO, MLLT6, FAM53B, FAM221B, SOX10, ZDHHC8, SNPH, RPL34,
PIK3IP1, N4BP3, SIK2, PARP16, PRND, EGFLAM, SALL2, RNASE13, HLA-DRB5, PRF1, POLR1G, PPP5C, BCL2L13, INMT, DHRS12, EFEMP2, CRCP, PRCD, ADAM17, TAF1C, RDH10, ZNF395, LRRC38, TRIM7, SOBP,
PPP3CB, PDE7A, GCFC2, SAXO6, SLC60A2, KCNIP2, CACHD1, RHPN1, GOLM1, LAT2, HSD17B13, ZNF197, ABCG5, PER3, NRP1, IER5, TIRAP, ANKRD6, ARPIN, PDE10A, GPR39, KCNQ4, SMTNL2, EEF1AKMT3, NINJ1,
THRB, GLT6D1, BRPF3, TRIM65, RCBTB2, PHLPP1, LDLR, ALPI, OPRL1, CNN1, FLG2, ZBBX, CD177, SLC6A6, CACNG8, MIEF2, ASH1L, SHOX, LDHD, KRAS, C4orf36, DSG2, CCL26, NSL1, RNF43,
LRRC75A, OSBPL3, ELOVL4, APOLD1, ATAD2B, GDF10, ENTR1, NADK2, OR4N4, LINC01565, LAIR1, DNAJC18, OTUD7B, SLC26A9, C3orf18, SMIM8, ILF3, ZBTB7A, SCNN1B, ARHGEF16, CD81, MSANTD4, ZNF324, CHD1L, TUSC1,
H2BC18, IQSEC3, METTL21A, ZPBP2, SPECC1L, DBX2, AGRN, RPS6KA1, TOM1L2, TP73, MOB3C, RFC1, HLA-DOA, MARK2, LCE2A, TOMM40L, GPR132, AQP8, UBIAD1, SLC9A5, WDR59, HM13, DAD1, NXPH3, KNCN,
CCNJL, DDX51, ASCC1, C7, GOLPH3, CLDN16, CD40, ALDH1A2, SLC25A15, PTPN9, IGFBP3, TCEANC2, ME3, KMT5C, ORAI2, SFTPA1, CARD18, CD2BP2, KBTBD12, CYP4F8, SMG9, SLC2A4, NSUN2, SBK1, ENHO,
MPP3, FUT8, SNX29, TOR2A, NRK, OXR1, ZC3H12B, ZDHHC21, SLC25A16, PTPRM, ALKBH8, ADARB2, ZNF331, KLF11, MUC15, KDM2B, MRS2, SLC9A9, COL4A4, HMHB1, GPKOW, ZNF865, NOS1AP, KCTD15, EHD4,
SPPL3, ASTN2, LAD1, RORB, DNAJB6, PPCDC, KATNIP, KCNC1, TNFAIP2, GM2A, TEC, NDUFC2-KCTD14, THEM6, ITGA3, KCTD14, GLRA4, KDELR1, DCLK2, PURG, PPP3R2, XIRP1, MTCH1, MGLL, LGALS14, KREMEN1,
STN1, HSD11B1, SLC9A1, EXOC7, ZNF302, FCGR3B, SLC11A2, PAQR4, FRMPD2, ITPR2, UPP2, CYP2S1, NEURL4, MSTO1, SLC7A11, SLC25A32, MAD2L1BP, ETS1, SCMH1, FBXW2, CD209, STXBP5L, APLF, SMOC2, TXNL4B,
AQP3, PSMB11, ZFP64, KIF6, SPOCK1, DTNA, VPS45, APPL1, CNPY4, FAM169BP, SLC25A17, SMYD1, C19orf44, JDP2, ASXL3, ADAMTS6, BAK1, AJAP1, ZNF200, PRPF38A, NAV3, SLC30A8, ARIH1, SRRM1, MMD2,
ADAM29, GALNT4, REEP1, GATC, SPRY4, ZNF398, GNAO1, CILP2, CAPN10, DSCR4, DDX5, LEP, TFAP2E, CTCF, ATPAF1, SP100, ZNF181, PRIMA1, NPTX2, ARHGAP6, AGBL4, ENKD1, MRAS, ZMIZ2, POC1B-GALNT4,
MIER3, ALDH1A3, DOC2A, CD180, ZNF747, GJA4, SMIM43, FBLN1, BICD2, TRIM39, UGT1A10, KLF14, MTSS2, SPRR2E, ARHGAP35, ARHGAP27, DAG1, GJB3, FGFR2, NUP98, NRP2, ZNF691, MCM10, IPO5, RNASEH2B,
DHX33, SF3B3, HNF4A, PRKCG, TAB3, KLK3, SNRPA, THBD, GINS4, NBR1, UGT1A8, UGT1A9, UGT1A4, UGT1A5, UGT1A6, VSIG10L, MAGI3, UGT1A7, UGT1A1, UGT1A3, ACSF3, CTNS, ZBTB20, SEC14L5

Gene set: hsa-miR-326
microRNA 326. microRNAs (miRNAs) are short (20-24 nt) non-coding RNAs that are involved in post-transcriptional regulation of gene expression in multicellular organisms by affecting both the stability and translation of mRNAs. miRNAs are transcribed by RNA polymerase II as part of capped and polyadenylated primary transcripts (pri-miRNAs) that can be either protein-coding or non-coding. The primary transcript is cleaved by the Drosha ribonuclease III enzyme to produce an approximately 70-nt stem-loop precursor miRNA (pre-miRNA), which is further cleaved by the cytoplasmic Dicer ribonuclease to generate the mature miRNA and antisense miRNA star (miRNA*) products. The mature miRNA is incorporated into a RNA-induced silencing complex (RISC), which recognizes target mRNAs through imperfect base pairing with the miRNA and most commonly results in translational inhibition or destabilization of the target mRNA. The RefSeq represents the predicted microRNA stem-loop. [provided by RefSeq, Sep 2009] (NCBI Entrez Gene Database, 442900)
Link: http://www.targetscan.org/cgi-bin/targetscan/vert_70/targetscan.cgi?mirg=hsa-miR-326
